Organism: Homo sapiens
Source: Enrichr library UK Biobank GWAS v1
Set type: genes mapped to variants associated with a trait
Resource: https://www.ukbiobank.ac.uk/tag/gwas/

Genes (48):
ADAMTS5 ADGRE1 ANKRD66 ARHGAP6 BCAS3 CDH12 CDKN3 CELF2 CLIP2 CNTN5 CNTNAP2 FAM47C GLIS3 GLUD2 GNAL HS3ST1 HTR1A HTR1B HTR3C ILRUN IPMK IRS1 ITGB1 LMBRD2 LRRTM4
MARCKS MTMR8 NLRP14 PDCD1 PDE4D PELI2 PERP PJA2 PRCP PRLR PXDNL RALGAPA1 SGCG SVEP1 TASL TCP11 THUMPD2 TMC3 TOM1L1 TTC32 UBE2D4 WDR4 ZCCHC10

Set: Unsalted nuts intake 102440
